Disease: UV-sensitive syndrome
Species: Xenopus laevis
Database: Alliance of Genome Resources disease annotations
Description: A skin disease characterized by photosensitivity and liver spots (solar lentigines).
Identifier: DOID:0060240
Parent terms: is a autosomal recessive disease; is a syndrome; is a photosensitivity disease
Evidence codes: IEA electronic annotation

Associated genes (2):
- ercc8.S (excision repair cross-complementation group 8 S homeolog): implicated via orthology, IEA based on ERCC8 (Hsa)
- uvssa.L (UV stimulated scaffold protein A L homeolog): implicated via orthology, IEA based on UVSSA (Hsa)
